Organism: Homo sapiens
Source: DSigDB
Evidence: PubChem bioassay activity

Targets (11):
- ABL1 (ABL proto-oncogene 1, non-receptor tyrosine kinase): IC50 0.00373 uM
- EZH2 (enhancer of zeste 2 polycomb repressive complex 2 subunit)
- IDE (insulin degrading enzyme): EC50 2.373 uM; EC50 2.526 uM
- IL1B (interleukin 1 beta)
- MLLT3 (MLLT3 super elongation complex subunit)
- NCOR2 (nuclear receptor corepressor 2)
- NR2E3 (nuclear receptor subfamily 2 group E member 3)
- NSD2 (nuclear receptor binding SET domain protein 2)
- PPARG (peroxisome proliferator activated receptor gamma)
- PSIP1 (PC4 and SRSF1 interacting protein 1)
- RIN1 (Ras and Rab interactor 1): IC50 0.00373 uM

Compound: biotin
